Organism: Rattus norvegicus
Source: miEAA, GO Annotations indirect mature

microRNAs (6):
rno-miR-1-3p rno-miR-133a-3p rno-miR-19b-3p rno-miR-24-3p rno-miR-350 rno-miR-499-5p

microRNA set: signal transduction in response to DNA damage (GO:0042770)
